Compound: PD-0173956
Species: Homo sapiens
Database: DSigDB
Evidence: Therapeutic Target Database

Inhibitor (10):
ABL1 ABL2 EGFR FGFR1 KIT LCK MAPK14 PDGFRA PDGFRB SRC
